microRNA set: LY75-CD302
Species: Homo sapiens
Database: miEAA, miRTarBase mature

microRNAs (9):
- hsa-miR-195-3p
- hsa-miR-16-2-3p
- hsa-miR-769-5p
- hsa-miR-5685
- hsa-miR-4786-5p
- hsa-miR-4690-3p
- hsa-miR-5583-3p
- hsa-miR-3672
- hsa-miR-6864-3p
